ASCL5 (achaete-scute family bHLH transcription factor 5)
Homo sapiens, ChEA3 tissue library, circulatory

Content: genes co-expressed with the factor in samples of this tissue

Co-expressed genes (300):
SALL4P6, CLUHP5, ANKRD30BP1, FOXD4L3, BHLHA9, AP000351.3, RPL5P19, DKK3, MAN1B1, PEX5, DUSP15, KCNH3, PRSS36, H1-12P, PINK1, RP11-403F21.4, RP11-844P9.2, OBSCN-AS1, SLC39A1, H2AB1, CALR3, RPL12P7, ITGA3, GARIN5A, CTC-459F4.7,
ERCC1, ITGB5, YBX1P5, TNIP1, CT45A7, XXBAC-BPG248L24.12, DPP7, MAP2K2, DNASE2, H2AJ, NIT1, SPATA20, AP001187.11, ISY1-RAB43, ABR, GAPDH, APMAP, KRT86, XXCOS-LUCA11.5, CA11, SCRT1, AC073465.2, CHRM4, CTD-2331H12.5, RETSAT,
ST6GALNAC6, CTD-2267D19.7, AC103564.6, SHC1, RP11-1134I14.6, TSEN34, HLA-W, CDK5, SERPINB6, RASD2, HDAC11, NLRX1, CTSD, AP000351.13, FSHB, MELTF, RETREG2, HMGCL, PPP6R2, KIAA0319L, CYB5R1, GPR108, KIAA1191, CRAT, CUX2P1,
TRAV22, CRYL1, CD99L2, GMDS, HCN2, H1-0, OR10A3, MPG, BSG, CDC34, CLIP2, NR1H2, IL17B, NEK4P2, MYO1C, WBP1, RTN2, RP5-875O13.7, RFKP1, KIF1C, ATP13A2, ZBTB7B, L1CAM, SCAP, RP11-186O14.7,
SLC39A12, FKBP8, RPL7P42, SLC9A2, FOXA3, FGFBP3, PHF23, DNAJB2, TMEM120A, KRT8P36, ABHD12, PDCL2, RP11-622O11.5, TPD52L2, RP11-483E23.4, BSPH1, GRHPR, RBAK-RBAKDN, RGP1, GLB1, CTD-2336O2.4, OR7A3P, RP11-289E15.1, RP11-499P1.1, RPF2P2,
YWHAEP3, MGAT4B, GDI1, CT45A5, RP11-443B9.1, TBC1D22A, OR1D2, ZER1, POFUT1, CDH13, FAM220A, OR8B1P, REEP2, SLC6A8, OR2A7, PSG9, SLC17A6, TRPT1, IGFBP2, ASS1P5, CT45A1, HNF4GP1, MAF1, NPSR1, CT45A6,
DDOST, RIIAD1, VN2R19P, CT45A3, STYXL1, KCNH8, OTUD5, HACL2, HDGFL1, RP11-345J4.3, MT1B, USP11, TGFBR3L, SLC16A14, GADD45A, SMCO3, EXOC7, RP11-864G5.7, TBC1D9B, PXDC1, SPAG4, CELSR3, LRRC42, SEPTIN3, ACADVL,
LINC01556, ARRDC1, CTD-2320J21.1, SLC25A11, DAPK3, NFKB2, CLSTN1, KIAA2013, DUSP3, TMEM178B, KCNH1, PIGO, NDUFA3P4, WIPI2, IGFL1P1, PNKP, PPP2R5B, YIF1B, CDK16, ANGPTL4, PACSIN2, MOAP1, KB-1042C11.1, C19orf25, MAP1LC3A,
ERFE, ALKAL1, BNIP3P15, AC013467.1, ZDHHC7, NTN5, SURF1, USF2, AC090774.2, OR10J1, METTL23, RESP18, ALDOA, FAM174A, PHGR1, C8orf82, ALOX12B, RP13-492C18.2, PCDHB3, USP5, OR7E86P, SHB, PTPRH, MOGS, SURF6P1,
NXPH3, CLTB, CRIPTOP7, CTSA, RNF187, ENO2, AP2A1, SCYL1, USP9YP2, ZBTB22, DEGS1, NPEPL1, TOB2P1, GNL1, TRPC4AP, TBCB, TRIP6, RXFP2, SLC25A1, ZNF629, UNC119, BCL2L13, BTD, WRNIP1, PLA2G15,
TPRG1L, CORO1B, CC2D1B, RP11-137P24.5, MAPK8IP1, SHARPIN, AHCY, TOM1, RP11-536C10.17, AC008694.3, PTPRA, GPX4, IGLL1, SLC35B2, GAS6, ERGIC3, CNN2P2, LRP10, POMGNT1, APEH, SLC29A4P1, CTC-457E21.10, CT62, NAAA, TRADD,
TMEM129, PRDM12, ZNF581, EXOC3, TPI1, ST3GAL3, NDUFB10P2, PAGE2B, CTD-2367A17.1, OR2S1P, KRT87P, OS9, CUEDC1, TRAV39, CERS2, UPK2, SWI5, DDRGK1, RING1, RP11-803B1.2, NAT14, TPRN, PDIA5, BCAT2, PYGL
